# phosphonoacetate hydrolase activity

Organism: Escherichia coli K-12
Source: Gene Ontology annotations
Aspect: molecular function
Evidence codes: IDA direct assay; IEA electronic annotation

Catalysis of the reaction: H2O + phosphonoacetate = acetate + H+ + phosphate.

Genes annotated directly (1):
- yjdM (zinc ribbon domain-containing protein YjdM): enables, IDA PMID:37963869; IEA

Identifier: GO:0047400
Parent terms: is a hydrolase activity, acting on carbon-phosphorus bonds
